# Cap myopathy ORPHA:171881

Organism: Homo sapiens
Source: Enrichr library Orphanet Augmented 2021
Set type: genes associated with a disease
Resource: http://www.orphadata.org/

Genes (102):
AC013461, ACOT9, ACTN1, ADAMTSL5, AFAP1L1, ALPK2, ANKRD1, ANKRD2, ANXA2, APCDD1L, ARSJ, ASB5, AXL, CALU, CAV1, CAV2, CAVIN1, CAVIN3, CCDC9B, CD109, CD151, CLMP, COL12A1, COL13A1, CRTAP,
CUL4A, DHRS7C, DKK1, EHD2, ELK3, FHL2, FHL3, FHOD1, FOSL1, FOXC2, FOXL1, FSTL3, GPX8, HACD1, IFNWP19, IGFBP6, IKBIP, ITGA5, ITGB1, JPH2, KCTD9, KIRREL1, KLHL38, KRT34, LDHA,
LGALS1, LMNA, LOXL2, LY6K, MAP7D3, MCU, MSANTD3, MSRB3, MYH2, MYL1, MYL12A, MYL2, MYL9, MYLK2, MYO1C, MYOF, MYOZ2, MYPN, NEXN, NNMT, PDLIM7, PERM1, PLAU, PLIN3, PLOD1,
POPDC3, PROCR, PTPN14, RIN1, RRAS, S100A3, SERPINE1, SHC1, SMTN, SVIL, SYDE1, SYNC, TEAD4, TGFB1I1, TNFRSF12A, TNNT1, TPM1, TPM2, TPM3, TPM4, TRAM2, TRIP10, TUBB6, TWIST2, VCL,
VEGFC, XIRP2
